Set: Sodium Measurement
Species: Homo sapiens
Database: Harmonizome dataset DisGeNET Gene-Phenotype Associations
Link: https://www.disgenet.org/browser/0/1/0/C0337443
Set type: phenotype
Association: gene-phenotype associations curated from genetic association studies
Measurement: genetic association by data aggregation from genome-wide association and other genetic association studies

Genes (48):
RSPH3, IFT80, KCTD13, DCDC1, NRXN3, GIPR, UGT1A1, GCKR, TRAPPC2, WDR72, SSBP3, NFAT5, CUX2, ASPHD1, JAGN1, BABAM2, DCTPP1, AK2, JMJD1C, WBP1L, BTBD7, CLGN, PRDM12, ZNF771, TNFRSF13B,
PYGL, MLIP, CABCOCO1, MFSD2A, SLC4A10, TSNARE1, ADH1B, DVL1, STK24, PLCL1, AHR, FTO, MFRP, SLC16A6, NEGR1, FGF21, CEP83, ARPP21, UST, MLXIPL, KCNE1, GSE1, ARSG
